# Kinome_640

Organism: Homo sapiens
Source: DSigDB
Evidence: kinase inhibitor profiling, Roche panel

Targets (4):
- KDR (kinase insert domain receptor): Ki 12.5893 nM
- WEE1 (WEE1 G2 checkpoint kinase): Ki 7.94328 nM
- JAK2 (Janus kinase 2): Ki 2.51189 nM
- RET (ret proto-oncogene): Ki 5.01187 nM
